# Galloway-Mowat Syndrome

Organism: Homo sapiens
Source: Enrichr library GeDiPNet 2023
Set type: genes associated with a disease
Resource: http://gedipnet.bicnirrh.res.in/

Genes (10):
NUP133, ZNF592, TPRKB, NUP107, LAGE3, WDR4, WDR73, SCAND2P, TP53RK, OSGEP
